Gene list: hydrogen ion transmembrane transporter activity (GO:0015078)
Species: Drosophila melanogaster
Database: FlyEnrichr library GO Molecular Function 2018
Set type: genes annotated to a Gene Ontology molecular function

Genes (57):
- ATPsynB (ATP synthase, subunit B)
- ATPsynbeta (ATP synthase, beta subunit)
- ATPsynbetaL (ATP synthase, beta subunit-like)
- ATPsynC (ATP synthase, subunit C)
- ATPsynD (ATP synthase, subunit D)
- ATPsyndelta (ATP synthase, delta subunit)
- ATPsynE (ATP synthase, subunit E)
- ATPsynepsilonL (ATP synthase, epsilon subunit-like)
- ATPsynG (ATP synthase, subunit G)
- ATPsyngamma (ATP synthase, gamma subunit)
- ATPsynGL (ATP synthase, subunit G-like)
- ATPsynO (ATP synthase, oligomycin sensitivity conferring protein)
- blw (bellwether)
- CG45062 (uncharacterized protein)
- CG45063 (uncharacterized protein)
- ClC-c (Chloride channel-c)
- ox (oxen)
- RFeSP (Rieske iron-sulfur protein)
- SERCA (Sarco/endoplasmic reticulum Ca(2+)-ATPase)
- SPoCk (Secretory Pathway Calcium atpase)
- sun (stunted)
- UQCR-11 (Ubiquinol-cytochrome c reductase 11 kDa subunit)
- UQCR-11L (Ubiquinol-cytochrome c reductase 11 kDa subunit-like)
- UQCR-14 (Ubiquinol-cytochrome c reductase 14 kDa subunit)
- UQCR-14L (Ubiquinol-cytochrome c reductase 14 kDa subunit-like)
- UQCR-6
- UQCR-C1 (Ubiquinol-cytochrome c reductase core protein 1)
- UQCR-C2 (Ubiquinol-cytochrome c reductase core protein 2)
- UQCR-Q (Ubiquinol-cytochrome c reductase ubiquinone-binding protein)
- Vha100-1 (Vacuolar H[+] ATPase 100kD subunit 1)
- Vha100-2 (Vacuolar H[+] ATPase 100kD subunit 2)
- Vha100-3 (Vacuolar H[+] ATPase 100kD subunit 3)
- Vha100-4 (Vacuolar H[+] ATPase 100kD subunit 4)
- Vha100-5 (Vacuolar H[+] ATPase 100kD subunit 5)
- Vha13 (Vacuolar H[+] ATPase 13kD subunit)
- Vha14-1 (Vacuolar H[+] ATPase 14kD subunit 1)
- Vha16-1 (Vacuolar H[+] ATPase 16kD subunit 1)
- Vha16-2 (Vacuolar H[+] ATPase 16kD subunit 2)
- Vha16-3 (Vacuolar H[+] ATPase 16kD subunit 3)
- Vha16-4 (Vacuolar H[+] ATPase 16kD subunit 4)
- Vha16-5 (Vacuolar H[+] ATPase 16kD subunit 5)
- Vha26 (Vacuolar H[+]-ATPase 26kD subunit)
- Vha36-1 (Vacuolar H[+] ATPase 36kD subunit 1)
- Vha36-2 (Vacuolar H[+] ATPase 36kD subunit 2)
- Vha36-3 (Vacuolar H[+] ATPase 36kD subunit 3)
- Vha44 (Vacuolar H[+] ATPase 44kD subunit)
- Vha55 (Vacuolar H[+]-ATPase 55kD subunit)
- Vha68-1 (Vacuolar H[+] ATPase 68kD subunit 1)
- Vha68-2 (Vacuolar H[+] ATPase 68 kDa subunit 2)
- Vha68-3 (Vacuolar H[+] ATPase 68kD subunit 3)
- VhaAC39-1 (Vacuolar H[+] ATPase AC39 subunit 1)
- VhaAC39-2 (Vacuolar H[+] ATPase AC39 subunit 2)
- VhaAC45 (Vacuolar H[+] ATPase AC45 accessory subunit)
- VhaM9
- VhaPPA1-1 (Vacuolar H[+] ATPase PPA1 subunit 1)
- VhaPPA1-2 (Vacuolar H[+] ATPase PPA1 subunit 2)
- VhaSFD (Vacuolar H[+]-ATPase SFD subunit)
